Gene list: Abnormal Artery Morphology MP:0002191
Species: Mus musculus
Database: Enrichr library MGI Mammalian Phenotype Level 4 2024
Set type: genes associated with a phenotype
Resource: http://www.informatics.jax.org/

Genes (36):
Adm, Aldh1a2, Atp11a, Bmp4, Bmp5, Ccn1, Chrd, Dll4, Ece1, Ednra, Efemp2, Eln, Ghr, Gpr180, Hmox1, Kctd10, Krit1, Mgp, Mrtfb, Notch1, Notch3, Pam, Pdgfb, Pitx1, Plxnd1,
Prrx1, Ramp2, Ripply3, S1pr1, Sh3pxd2a, Slc2a10, Stk39, Timp3, Tlr4, Tulp4, Vegfa
